# Delayed skeletal maturation (part 2 of 2)

Organism: Homo sapiens
Source: Human Phenotype Ontology gene annotations

A decreased rate of skeletal maturation. Delayed skeletal maturation can be diagnosed on the basis of an estimation of the bone age from radiographs of specific bones in the human body.

Genes with this phenotype in their diseases, continued:
- MAU2: Cornelia de Lange syndrome 7 (OMIM:621570, 7/9); Cornelia de Lange syndrome (ORPHA:199, very frequent)
- MBTPS2 (membrane bound transcription factor peptidase, site 2): Ichthyosis follicularis-alopecia-photophobia syndrome (ORPHA:2273, occasional)
- MCM9: 46,XX ovarian dysgenesis-short stature syndrome (OMIM:616185, 3/3)
- MECP2: Proximal Xq28 duplication syndrome (ORPHA:1762, very frequent)
- METTL27: Williams syndrome (ORPHA:904, occasional)
- MMP13: spondyloepimetaphyseal dysplasia, Missouri type (OMIM:602111); Metaphyseal chondrodysplasia, Spahr type (ORPHA:2501, very frequent)
- MPLKIP: Trichothiodystrophy (ORPHA:33364, occasional)
- MRAS (muscle RAS oncogene homolog): Noonan syndrome (ORPHA:648, frequent)
- MRPS22: 46,XX gonadal dysgenesis (ORPHA:243, frequent); ovarian dysgenesis 7 (OMIM:618117)
- MSH4: 46,XX gonadal dysgenesis (ORPHA:243, frequent)
- MSMO1: microcephaly-congenital cataract-psoriasiform dermatitis syndrome (OMIM:616834, 1/1)
- MSTO1: mitochondrial myopathy-cerebellar ataxia-pigmentary retinopathy syndrome (OMIM:617675); Mitochondrial myopathy-cerebellar ataxia-pigmentary retinopathy syndrome (ORPHA:502423, frequent)
- MT-ATP8: Kearns-Sayre syndrome (ORPHA:480, occasional)
- MT-TL1: Kearns-Sayre syndrome (ORPHA:480, occasional)
- MVK: Mevalonic aciduria (ORPHA:29, very frequent)
- MYH3: Spondylocarpotarsal synostosis (ORPHA:3275, occasional)
- NAA10: Ogden syndrome (OMIM:300855, 1/8)
- NBAS: short stature-optic atrophy-Pelger-Huët anomaly syndrome (OMIM:614800, 14/34)
- NCF1: Williams syndrome (ORPHA:904, occasional)
- NDNF: Kallmann syndrome (ORPHA:478, occasional)
- NELFA: Wolf-Hirschhorn syndrome (ORPHA:280, frequent)
- NEU1: Sialidosis type 1 (ORPHA:812, very frequent)
- NFE2L2: immunodeficiency, developmental delay, and hypohomocysteinemia (OMIM:617744, 2/3)
- NGLY1: Alacrimia-choreoathetosis-liver dysfunction syndrome (ORPHA:404454, occasional)
- NHLH2: Normosmic congenital hypogonadotropic hypogonadism (ORPHA:432, very frequent)
- NIN: Seckel syndrome 7 (OMIM:614851, 2/2); Seckel syndrome (ORPHA:808, very frequent); Microcephalic primordial dwarfism, Dauber type (ORPHA:319675, frequent)
- NIPBL: Cornelia de Lange syndrome 1 (OMIM:122470); Cornelia de Lange syndrome (ORPHA:199, very frequent)
- NMNAT1: spondyloepiphyseal dysplasia, sensorineural hearing loss, impaired intellectual development, and leber congenital amaurosis (OMIM:619260, 1/1)
- NPR2: short stature with nonspecific skeletal abnormalities 1 (OMIM:616255, occasional)
- NR0B1: 46,XY partial gonadal dysgenesis (ORPHA:251510, occasional)
- NR2F1: Optic atrophy-intellectual disability syndrome (ORPHA:401777, very rare)
- NR5A1: 46,XX gonadal dysgenesis (ORPHA:243, frequent); 46,XY partial gonadal dysgenesis (ORPHA:251510, occasional)
- NRAS: Noonan syndrome (ORPHA:648, frequent)
- NSD1: 5q35 microduplication syndrome (ORPHA:228415, frequent)
- NSD2: Wolf-Hirschhorn syndrome (ORPHA:280, frequent); Wolf-Hirschhorn syndrome (OMIM:194190)
- NSMCE2: Seckel syndrome (ORPHA:808, very frequent)
- NSMF: Normosmic congenital hypogonadotropic hypogonadism (ORPHA:432, very frequent)
- NUP107: 46,XX gonadal dysgenesis (ORPHA:243, frequent)
- NUP85: Seckel syndrome (ORPHA:808, very frequent)
- OBSL1: 3M syndrome (ORPHA:2616, very frequent); 3M syndrome 2 (OMIM:612921, 1/1)
- ORC1: Meier-Gorlin syndrome 1 (OMIM:224690, 2/2); Ear-patella-short stature syndrome (ORPHA:2554, very frequent)
- ORC4: Meier-Gorlin syndrome 2 (OMIM:613800, 2/2); Ear-patella-short stature syndrome (ORPHA:2554, very frequent)
- ORC6: Meier-Gorlin syndrome 3 (OMIM:613803, 2/3); Ear-patella-short stature syndrome (ORPHA:2554, very frequent)
- OTX2: Combined pituitary hormone deficiencies, genetic forms (ORPHA:95494, occasional)
- PAM16: autosomal recessive spondylometaphyseal dysplasia, Megarbane type (OMIM:613320)
- PAN2: developmental delay with variable cardiac and renal congenital anomalies and dysmorphic facies (OMIM:621384, 1/1)
- PAX8 (paired box 8): hypothyroidism, congenital, nongoitrous, 2 (OMIM:218700)
- PCGF2: turnpenny-fry syndrome (OMIM:618371)
- PCNT: Seckel syndrome (ORPHA:808, very frequent); microcephalic osteodysplastic primordial dwarfism type II (OMIM:210720); Microcephalic osteodysplastic primordial dwarfism type II (ORPHA:2637, very frequent)
- PCSK1: Obesity due to prohormone convertase I deficiency (ORPHA:71528, occasional)
- PDGFRB: acroosteolysis-keloid-like lesions-premature aging syndrome (OMIM:601812, 2/4)
- PEX1: peroxisome biogenesis disorder 1A (Zellweger) (OMIM:214100); Deafness-enamel hypoplasia-nail defects syndrome (ORPHA:3220, occasional)
- PEX6: Deafness-enamel hypoplasia-nail defects syndrome (ORPHA:3220, occasional)
- PIGG: Wolf-Hirschhorn syndrome (ORPHA:280, frequent)
- PIGT (phosphatidylinositol glycan anchor biosynthesis class T): multiple congenital anomalies-hypotonia-seizures syndrome 3 (OMIM:615398, 4/4); Intellectual disability-seizures-hypophosphatasia-ophthalmic-skeletal anomalies syndrome (ORPHA:369837, frequent)
- PIK3C2A: oculocerebrodental syndrome (OMIM:618440, 2/3); Oculoskeletodental syndrome (ORPHA:557003, occasional)
- PIK3R1: SHORT syndrome (OMIM:269880, 3/3)
- PLK4: Seckel syndrome (ORPHA:808, very frequent)
- PNPLA6: Oliver-McFarlane syndrome (OMIM:275400, 5/5); Trichomegaly-retina pigmentary degeneration-dwarfism syndrome (ORPHA:3363, frequent)
- POLA1: X-linked intellectual disability, Van Esch type (ORPHA:163976, very frequent)
- POLR3H: 46,XX gonadal dysgenesis (ORPHA:243, frequent)
- POMC: Obesity due to pro-opiomelanocortin deficiency (ORPHA:71526, occasional)
- POP1: anauxetic dysplasia 2 (OMIM:617396)
- POU1F1: Combined pituitary hormone deficiencies, genetic forms (ORPHA:95494, occasional)
- POU3F4: Xq21 microdeletion syndrome (ORPHA:1435, frequent)
- PPOX: variegate porphyria, childhood-onset (OMIM:620483, 1/1)
- PPP1CB: Noonan syndrome-like disorder with loose anagen hair (ORPHA:2701, very frequent); Noonan syndrome-like disorder with loose anagen hair 2 (OMIM:617506, 3/6)
- PPP1R15B: microcephaly, short stature, and impaired glucose metabolism 2 (OMIM:616817, occasional)
- PPP1R21: neurodevelopmental disorder with hypotonia, facial dysmorphism, and brain abnormalities (OMIM:619383, 2/6)
- PPP2R3C: gonadal dysgenesis, dysmorphic facies, retinal dystrophy, and myopathy (OMIM:618419, 4/4); XY type gonadal dysgenesis-associated anomalies syndrome (ORPHA:1770, very frequent)
- PPP2R5C: Houge-Janssens syndrome 4 (OMIM:621185, 1/21)
- PRKACA: Ellis-Van Creveld syndrome (ORPHA:289, occasional)
- PRKACB: Ellis-Van Creveld syndrome (ORPHA:289, occasional)
- PRKG2: spondylometaphyseal dysplasia, pagnamenta type (OMIM:619638, 1/1)
- PROK2: Kallmann syndrome (ORPHA:478, occasional); Normosmic congenital hypogonadotropic hypogonadism (ORPHA:432, very frequent)
- PROKR2: Kallmann syndrome (ORPHA:478, occasional); Normosmic congenital hypogonadotropic hypogonadism (ORPHA:432, very frequent)
- PROP1: Non-acquired panhypopituitarism (ORPHA:90695, occasional); Combined pituitary hormone deficiencies, genetic forms (ORPHA:95494, occasional)
- PSMC3IP: 46,XX gonadal dysgenesis (ORPHA:243, frequent)
- PTDSS1: Lenz-Majewski hyperostotic dwarfism (OMIM:151050, 4/4); Lenz-Majewski hyperostotic dysplasia (ORPHA:2658, very frequent)
- PTEN (phosphatase and tensin homolog): Bannayan-Riley-Ruvalcaba syndrome (ORPHA:109, occasional)
- PTPN11: Noonan syndrome (ORPHA:648, frequent)
- QRICH1: Ververi-Brady syndrome 1 (OMIM:617982, 1/2)
- RAD21: Trichorhinophalangeal syndrome type 2 (ORPHA:502, very frequent); Cornelia de Lange syndrome (ORPHA:199, very frequent)
- RAF1: Noonan syndrome (ORPHA:648, frequent)
- RASA2: Noonan syndrome (ORPHA:648, frequent)
- RBBP8: Seckel syndrome (ORPHA:808, very frequent)
- RBM28: ANE syndrome (ORPHA:157954, frequent)
- RBSN: congenital myelofibrosis with anemia, neutropenia, developmental delay, and ocular abnormalities (OMIM:620939, 2/3); Kariminejad neurodevelopmental syndrome (OMIM:620937, 1/1)
- RECQL4: Rothmund-Thomson syndrome type 2 (ORPHA:221016, occasional)
- RFC2: Williams syndrome (ORPHA:904, occasional)
- RIT1: Noonan syndrome (ORPHA:648, frequent)
- RMRP: Cartilage-hair hypoplasia (ORPHA:175, occasional)
- RNF113A: Trichothiodystrophy (ORPHA:33364, occasional)
- RNF13: developmental and epileptic encephalopathy, 73 (OMIM:618379, 1/3); RNF13-related severe early-onset epileptic encephalopathy (ORPHA:544503, occasional)
- RNPC3: isolated growth hormone deficiency, type 5 (OMIM:618160, 3/3)
- RNU12: Craniosynostosis-anal anomalies-porokeratosis syndrome (ORPHA:85199, very frequent)
- RNU4ATAC: Lowry-Wood syndrome (ORPHA:1824, occasional); microcephalic osteodysplastic primordial dwarfism type I (OMIM:210710); Microcephalic osteodysplastic primordial dwarfism types I and III (ORPHA:2636, very frequent)
- ROBO3: Horizontal gaze palsy with progressive scoliosis (ORPHA:2744, frequent)
- ROR2: autosomal recessive Robinow syndrome (OMIM:268310)
- RPS6KA3: Coffin-Lowry syndrome (OMIM:303600); Coffin-Lowry syndrome (ORPHA:192, very frequent)
- RRAS: Noonan syndrome (ORPHA:648, frequent)
- RRAS2: Noonan syndrome (ORPHA:648, frequent)
- RRM2B: Kearns-Sayre syndrome (ORPHA:480, occasional)
- RSPRY1: Progressive spondyloepimetaphyseal dysplasia-short stature-short fourth metatarsals-intellectual disability syndrome (ORPHA:457395, very frequent); progressive spondyloepimetaphyseal dysplasia-short stature-short fourth metatarsals-intellectual disability syndrome (OMIM:616723, 5/5)
- SBDS: Shwachman-Diamond syndrome 1 (OMIM:260400); Shwachman-Diamond syndrome (ORPHA:811, frequent)
- SCARB2 (scavenger receptor class B member 2): Gaucher disease type 1 (ORPHA:77259, very frequent)
- SECISBP2 (SECIS binding protein 2): Short stature-delayed bone age due to thyroid hormone metabolism deficiency (ORPHA:171706, occasional); thyroid hormone metabolism, abnormal 1 (OMIM:609698, 2/4)
- SEMA3A: Kallmann syndrome (ORPHA:478, occasional)
- SHOC2: Noonan syndrome-like disorder with loose anagen hair (ORPHA:2701, very frequent)
- SIN3A: chromosome 15q24 deletion syndrome (OMIM:613406, 2/10); SIN3-related intellectual disability syndrome due to a point mutation (ORPHA:500166, occasional)
- SIN3B: SIN3-related intellectual disability syndrome due to a point mutation (ORPHA:500166, occasional)
- SLC25A24: Fontaine progeroid syndrome (OMIM:612289)
- SLC29A3: H syndrome (ORPHA:168569, occasional)
- SLC30A7: ZIEGLER-HUANG SYNDROME (OMIM:620501, 2/2)
- SLC7A7: Lysinuric protein intolerance (ORPHA:470, frequent); lysinuric protein intolerance (OMIM:222700)
- SMAD4: Myhre syndrome (OMIM:139210, 5/7)
- SMARCA2: intellectual disability-sparse hair-brachydactyly syndrome (OMIM:601358, 1/3); Nicolaides-Baraitser syndrome (ORPHA:3051, occasional); blepharophimosis-impaired intellectual development syndrome (OMIM:619293, 1/6)
- SMARCA4: intellectual disability, autosomal dominant 16 (OMIM:614609); Coffin-Siris syndrome (ORPHA:1465, frequent)
- SMARCB1: intellectual disability, autosomal dominant 15 (OMIM:614608, 1/1); Coffin-Siris syndrome (ORPHA:1465, frequent)
- SMARCC2: Coffin-Siris syndrome (ORPHA:1465, frequent)
- SMARCD1: Coffin-Siris syndrome (ORPHA:1465, frequent)
- SMARCE1: Coffin-Siris syndrome (ORPHA:1465, frequent)
- SMC1A: Cornelia de Lange syndrome (ORPHA:199, very frequent)
- SMC3: Cornelia de Lange syndrome (ORPHA:199, very frequent)
- SMPD1: Chronic neurovisceral acid sphingomyelinase deficiency (ORPHA:618891, frequent); Chronic visceral acid sphingomyelinase deficiency (ORPHA:77293, frequent)
- SOHLH1 (spermatogenesis and oogenesis specific basic helix-loop-helix 1): ovarian dysgenesis 5 (OMIM:617690)
- SOS1: Noonan syndrome 4 (OMIM:610733, 1/1); Noonan syndrome (ORPHA:648, frequent)
- SOS2: Noonan syndrome (ORPHA:648, frequent)
- SOX10: Kallmann syndrome (ORPHA:478, occasional)
- SOX11: Coffin-Siris syndrome (ORPHA:1465, frequent)
- SOX3: Non-acquired panhypopituitarism (ORPHA:90695, occasional); X-linked intellectual disability with isolated growth hormone deficiency (ORPHA:67045, occasional)
- SOX4: Coffin-Siris syndrome (ORPHA:1465, frequent)
- SOX9: 46,XY partial gonadal dysgenesis (ORPHA:251510, occasional)
- SPIDR: 46,XX gonadal dysgenesis (ORPHA:243, frequent); ovarian dysgenesis 9 (OMIM:619665, 3/3)
- SPRED2: Noonan syndrome (ORPHA:648, frequent)
- SPRTN: progeroid features-hepatocellular carcinoma predisposition syndrome (OMIM:616200, 3/3)
- SPRY4: Kallmann syndrome (ORPHA:478, occasional); Normosmic congenital hypogonadotropic hypogonadism (ORPHA:432, very frequent)
- SRCAP: Floating-Harbor syndrome (ORPHA:2044, frequent); Floating-Harbor syndrome (OMIM:136140, 12/13)
- SRP54: Shwachman-Diamond syndrome 1 (OMIM:260400)
- SRY: 46,XY partial gonadal dysgenesis (ORPHA:251510, occasional); 45,X/46,XY mixed gonadal dysgenesis (ORPHA:1772, occasional)
- STAT1: STAT1-related autoimmune enteropathy and endocrinopathy-susceptibility to chronic infections syndrome (ORPHA:391487, very frequent)
- STAT5B: growth hormone insensitivity syndrome with immune dysregulation 2, autosomal dominant (OMIM:618985)
- STX1A: Williams syndrome (ORPHA:904, occasional)
- TAC3: Normosmic congenital hypogonadotropic hypogonadism (ORPHA:432, very frequent)
- TACR3: Kallmann syndrome (ORPHA:478, occasional); Normosmic congenital hypogonadotropic hypogonadism (ORPHA:432, very frequent)
- TAF13: intellectual developmental disorder, autosomal recessive 60 (OMIM:617432, 3/3)
- TAF4: intellectual developmental disorder, autosomal dominant 73 (OMIM:620450, 1/1)
- TAFAZZIN (tafazzin, phospholipid-lysophospholipid transacylase): Barth syndrome (ORPHA:111, frequent)
- TARS1: Trichothiodystrophy (ORPHA:33364, occasional)
- TBC1D7: Isolated megalencephaly (ORPHA:2477, very frequent)
- TBCE: hypoparathyroidism-retardation-dysmorphism syndrome (OMIM:241410); autosomal recessive Kenny-Caffey syndrome (OMIM:244460); Sanjad-Sakati syndrome (ORPHA:2323, very frequent); 1 more
- TBCK: TBCK-related encephalopathy-severe hypotonia-craniofacial dysmorphism syndrome (ORPHA:488632, occasional); hypotonia, infantile, with psychomotor retardation and characteristic facies 3 (OMIM:616900, 2/2)
- TBL2: Williams syndrome (ORPHA:904, occasional)
- THRA: congenital nongoitrous hypothyroidism 6 (OMIM:614450)
- THRB: Resistance to thyroid hormone due to a mutation in thyroid hormone receptor beta (ORPHA:566243, frequent)
- TMEM270: Williams syndrome (ORPHA:904, occasional)
- TMEM67: RHYNS Syndrome (OMIM:602152, 1/1); RHYNS syndrome (ORPHA:140976, frequent)
- TONSL: spondyloepimetaphyseal dysplasia, sponastrime type (OMIM:271510)
- TP53: bone marrow failure syndrome 5 (OMIM:618165, 1/2)
- TRAF7: cardiac, facial, and digital anomalies with developmental delay (OMIM:618164, 4/42)
- TRAIP: Seckel syndrome (ORPHA:808, very frequent)
- TRHR: hypothyroidism, congenital, nongoitrous, 7 (OMIM:618573); Resistance to thyrotropin-releasing hormone syndrome (ORPHA:99832, frequent)
- TRPS1: trichorhinophalangeal syndrome type I (OMIM:190350); trichorhinophalangeal syndrome, type III (OMIM:190351); Trichorhinophalangeal syndrome type 2 (ORPHA:502, very frequent)
- TRPV4: metatropic dysplasia (OMIM:156530, 15/19); spondylometaphyseal dysplasia, Kozlowski type (OMIM:184252)
- TSHB: Isolated thyroid-stimulating hormone deficiency (ORPHA:90674, frequent)
- UBR1: Johanson-Blizzard syndrome (OMIM:243800); Johanson-Blizzard syndrome (ORPHA:2315, frequent)
- UFSP2: spondyloepimetaphyseal dysplasia, di rocco type (OMIM:617974, 1/1)
- VAMP7: 46,XY partial gonadal dysgenesis (ORPHA:251510, occasional)
- VPS37D: Williams syndrome (ORPHA:904, occasional)
- WDR11: Kallmann syndrome (ORPHA:478, occasional); Normosmic congenital hypogonadotropic hypogonadism (ORPHA:432, very frequent); intellectual developmental disorder, autosomal recessive 78 (OMIM:620237, 1/6)
- WDR4: Galloway-Mowat syndrome 6 (OMIM:618347, 2/2)
- WHCR: Wolf-Hirschhorn syndrome (OMIM:194190)
- WNT5A: autosomal dominant Robinow syndrome 1 (OMIM:180700)
- WT1: 46,XY partial gonadal dysgenesis (ORPHA:251510, occasional)
- WWOX (WW domain containing oxidoreductase): 46,XY partial gonadal dysgenesis (ORPHA:251510, occasional)
- XPA (XPA, DNA damage recognition and repair factor): Xeroderma pigmentosum (ORPHA:910, occasional)
- XPC: Xeroderma pigmentosum (ORPHA:910, occasional)
- ZEB2: Mowat-Wilson syndrome due to a ZEB2 point mutation (ORPHA:261552, occasional); Mowat-Wilson syndrome due to monosomy 2q22 (ORPHA:261537, occasional)
- ZFPM2: 46,XY partial gonadal dysgenesis (ORPHA:251510, occasional)
- ZFX: intellectual developmental disorder, X-linked, syndromic 37 (OMIM:301118, 1/12)
- ZNF699: DEGCAGS syndrome (OMIM:619488, 1/13)
- ZSWIM7: 46,XX gonadal dysgenesis (ORPHA:243, frequent)

Genes in whose patients this phenotype was looked for and not seen (4):
- TRPV4 : Digital Arthropathy-Brachydactyly, Familial (OMIM:606835, 0/7)
- SRCAP : developmental delay, hypotonia, musculoskeletal defects, and behavioral abnormalities (OMIM:619595, 0/30)
- ERI1 : Hoxha-Aliu syndrome (OMIM:620662, 0/3)
- GTF2H4 (general transcription factor IIH subunit 4): (OMIM:621435, 0/1)

Further genes annotated to more specific terms (1):
CENPT

Identifier: HP:0002750
Synonyms: Delayed bone age; Delayed bone age before puberty; Delayed bone maturation; Delayed skeletal development; Retarded bone age; Skeletal maturation retardation
Parent terms: is a Abnormality of skeletal maturation
Child terms with annotated genes: Marked delay in bone age (3); Dysharmonic delayed bone age (1)
